Organism: Mus musculus
Source: miEAA, GO Annotations indirect mature

microRNAs (18):
- mmu-miR-299a-3p
- mmu-miR-206-3p
- mmu-miR-411-5p
- mmu-miR-329-3p
- mmu-miR-124-5p
- mmu-miR-324-3p
- mmu-miR-181a-5p
- mmu-miR-362-5p
- mmu-miR-222-3p
- mmu-miR-425-5p
- mmu-miR-297a-5p
- mmu-miR-24-3p
- mmu-miR-1a-3p
- mmu-miR-19b-3p
- mmu-miR-124-3p
- mmu-miR-770-3p
- mmu-miR-7b-5p
- mmu-miR-9-5p

microRNA set: regulation of bone remodeling (GO:0046850)
